# PMC6208860-12035 2018 1036 MOESM1 ESM.docx-1-DOWN-regulated AD-genes

Organism: Homo sapiens
Source: Enrichr library Rummagene signatures
Set type: gene sets mined from supplementary tables of open-access papers
Resource: https://rummagene.com/

Labelled down (82):
- ABCA5 (ATP binding cassette subfamily A member 5)
- ABCE1 (ATP binding cassette subfamily E member 1)
- ABR (ABR activator of RhoGEF and GTPase)
- ACAD9 (acyl-CoA dehydrogenase family member 9)
- ACBD6 (acyl-CoA binding domain containing 6)
- ACLY (ATP citrate lyase)
- ACOT4 (acyl-CoA thioesterase 4)
- ACRV1 (acrosomal vesicle protein 1)
- ACSL4 (acyl-CoA synthetase long chain family member 4)
- ACSL6 (acyl-CoA synthetase long chain family member 6)
- ACTG1 (actin gamma 1)
- ACTN2 (actinin alpha 2)
- ACTR6 (actin related protein 6)
- ADCK1 (aarF domain containing kinase 1)
- ADCYAP1 (adenylate cyclase activating polypeptide 1)
- ADK (adenosine kinase)
- ADO (2-aminoethanethiol dioxygenase)
- AGAP2 (ArfGAP with GTPase domain, ankyrin repeat and PH domain 2)
- AHI1 (Abelson helper integration site 1)
- AIG1 (androgen induced 1)
- AIMP2 (aminoacyl tRNA synthetase complex interacting multifunctional protein 2)
- AK5 (adenylate kinase 5)
- AKAP6 (A-kinase anchoring protein 6)
- ALDH5A1 (aldehyde dehydrogenase 5 family member A1)
- ALDOA (aldolase, fructose-bisphosphate A)
- ALG14 (ALG14 UDP-N-acetylglucosaminyltransferase subunit)
- ALKBH6 (alkB homolog 6, nucleotide demethylase)
- ALOX12B (arachidonate 12-lipoxygenase, 12R type)
- AMDHD2 (amidohydrolase domain containing 2)
- AMIGO2 (adhesion molecule with Ig like domain 2)
- ANAPC10 (anaphase promoting complex subunit 10)
- ANKRD13C (ankyrin repeat domain 13C)
- ANKRD29 (ankyrin repeat domain 29)
- ANKRD39 (ankyrin repeat domain 39)
- ANKS1B (ankyrin repeat and sterile alpha motif domain containing 1B)
- ANXA6 (annexin A6)
- AP1AR (adaptor related protein complex 1 associated regulatory protein)
- AP2A2 (adaptor related protein complex 2 subunit alpha 2)
- AP3B2 (adaptor related protein complex 3 subunit beta 2)
- APBB3 (amyloid beta precursor protein binding family B member 3)
- APEX1 (apurinic/apyrimidinic endodeoxyribonuclease 1)
- APP (amyloid beta precursor protein)
- ARC (activity regulated cytoskeleton associated protein)
- AREL1 (apoptosis resistant E3 ubiquitin protein ligase 1)
- ARF1 (ARF GTPase 1)
- ARHGAP44 (Rho GTPase activating protein 44)
- ARHGDIA (Rho GDP dissociation inhibitor alpha)
- ARNT2 (aryl hydrocarbon receptor nuclear translocator 2)
- ASB2 (ankyrin repeat and SOCS box containing 2)
- ASIC2 (acid sensing ion channel subunit 2)
- ATF7IP2 (activating transcription factor 7 interacting protein 2)
- ATP1A1 (ATPase Na+/K+ transporting subunit alpha 1)
- ATP1A3 (ATPase Na+/K+ transporting subunit alpha 3)
- ATP1B1 (ATPase Na+/K+ transporting subunit beta 1)
- ATP5IF1 (ATP synthase inhibitory factor subunit 1)
- ATP5MC1 (ATP synthase membrane subunit c locus 1)
- ATP5MF (ATP synthase membrane subunit f)
- ATP5PO (ATP synthase peripheral stalk subunit OSCP)
- ATP6V0C (ATPase H+ transporting V0 subunit c)
- ATP6V1F (ATPase H+ transporting V1 subunit F)
- ATP6V1G1 (ATPase H+ transporting V1 subunit G1)
- ATP6V1H (ATPase H+ transporting V1 subunit H)
- ATR (ATR checkpoint kinase)
- ATRN (attractin)
- AUH (AU RNA binding methylglutaconyl-CoA hydratase)
- AUNIP (aurora kinase A and ninein interacting protein)
- AZIN2 (antizyme inhibitor 2)
- B3GALT2 (beta-1,3-galactosyltransferase 2)
- B3GALT6 (beta-1,3-galactosyltransferase 6)
- B3GNT4 (UDP-GlcNAc:betaGal beta-1,3-N-acetylglucosaminyltransferase 4)
- B9D1 (B9 domain containing 1)
- BABAM2 (BRISC and BRCA1 A complex member 2)
- BASP1 (brain abundant membrane attached signal protein 1)
- BCKDHB (branched chain keto acid dehydrogenase E1 subunit beta)
- BCL2L2 (BCL2 like 2)
- BDH1 (3-hydroxybutyrate dehydrogenase 1)
- BEND5 (BEN domain containing 5)
- BFSP1 (beaded filament structural protein 1)
- BLCAP (BLCAP apoptosis inducing factor)
- BNIP3 (BCL2 interacting protein 3)
- BPHL (biphenyl hydrolase like)
- BRD9 (bromodomain containing 9)

Study: PMC6208860
